# PMC5596937-12885 2017 3628 MOESM1 ESM.xls-Paracancer Vs Normal down-Unnamed 22

Organism: Homo sapiens
Source: Enrichr library Rummagene signatures
Set type: gene sets mined from supplementary tables of open-access papers
Resource: https://rummagene.com/

Labelled down (545):
ZFP57, RBM26, AMOT, BCLAF1, MBD2, KCNMB3, GPALPP1, ING2, EXOC8, SSX2, CYB561D1, CT47A7, CT47A10, TMEM95, KANSL1, KRTAP19-1, ABLIM2, NFIL3, MNDA, ACRV1, SERPINA9, SMAD5, PELI1, CT47A5, AXDND1,
RPE, ABCA1, NLRP12, LYSMD1, BDKRB2, CTAGE1, SRGAP3, INTS6, ELK3, TCOF1, NIN, IL1RN, ZNF638, GPR17, CIZ1, LRRC39, APLF, GPR37L1, CHURC1, CT47A9, UTS2, SAMSN1, KTN1, UTP3, LUC7L3,
MEF2A, SCN2B, DNAJC15, FAM241A, MAPK4, RPL22L1, USP12, HHIPL2, ACAD10, CD8A, STXBP3, ZNF438, CT47A6, APAF1, LEMD2, OR1J2, TMEM263, WSCD2, PSG3, MINDY1, NEMF, DUSP10, IKZF4, PPT2, MAX,
DNTTIP2, ABLIM1, MECOM, RBAK, EDDM3B, FAM133A, ZNG1A, XCR1, CT47A3, CINP, MBD3L5, LILRB5, SZRD1, LILRA6, SORBS1, GH1, RAD54L, FAAH, MAGOHB, RBIS, MAMSTR, MBD3L3, NLRP9, TAC4, RRM2B,
MBD3L2, STUM, MIA2, FRG1, LDHB, DDX18, LILRB1, LRRFIP2, ABHD16A, CBFB, RAET1L, RYR2, RORA, IL4I1, SLC25A27, CD44, C1QTNF3, CCNH, TMTC1, CHFR, PGRMC2, PPP2R3A, EYA1, SLC24A2, EIF2A,
ANKRD49, ZNF185, DMBX1, DCT, ZCCHC10, KLF1, NUCB2, ACBD5, TMEM126B, LILRA1, SLCO1C1, USP7, SLTM, N4BP2L2, NAV3, EHMT2, AIFM1, SSX1, TTLL5, CP, SLC1A5, RNF135, TAX1BP1, DAXX, TLE2,
GRID1, EDDM3A, TOMM20L, FRG2B, POFUT2, KRTAP10-11, MBD3L2B, RANBP9, ACSF3, MAP4K4, CEACAM7, GRIK2, TH, TENM2, NAB1, CPA6, ADAM21, CSH2, FAM133B, HSF4, BPIFA3, CYFIP1, XPO1, SPCS3, JHY,
KLK4, IGIP, FOXB1, LMX1A, CDK5R1, OR2A1, RBM41, LILRA3, HENMT1, PCDH9, CDC16, SP8, CTBP2, CCDC186, TMLHE, FAM186B, OR4F3, SIRPG, SAMD12, SIRPB1, CCDC81, SCAMP5, OR56A3, SREK1IP1, RFX1,
MBD3L4, NIPSNAP2, ARSG, EYA4, UFM1, SELENOT, KRT18, RABL2B, CCDC68, POM121, UTP14C, CTAGE8, TSNAX, ZNF385A, HPF1, OR4F16, PDLIM3, BMP3, PCNP, CDH23, ABHD13, APC, LCE6A, TAF15, CD33,
FXYD4, SSC4D, LRIG3, KRTAP10-8, CACNB4, OR10G2, SIGLEC6, YJEFN3, TNK1, TMF1, UAP1, EME1, ABCA4, SIRAL2, FLG2, PSG4, SSX2B, RASSF5, STAM2, WASHC2A, TAF6, CT47B1, NPY2R, GABRA5, RAP2A,
IGLL5, CT47A12, RAB21, DGKH, FRG2C, PLAAT5, DOCK10, HLA-DQA1, PSG9, GHDC, OTUD6A, CT47A11, ITGA7, INTS8, CT47A8, ZC3H15, SSX4B, PTPN7, HNRNPA3, POM121B, SPATA46, CASP1, RABL2A, ZNG1F, PEX19,
SSX8P, EZH2, ARHGEF28, ZNF277, CT47A1, MEPE, LILRB2, RESF1, TRIM17, SPINK4, POM121L12, RNASEH2B, GBP1, CEACAM6, ERI2, ACSL6, HLA-DQA2, PTPN22, PNLIPRP1, WNT9A, TNS2, KRTAP10-1, CTAGE6, CLEC2D, CEACAM1,
OR2A42, OR2AG2, ABCG1, GH2, SSX6P, SLC13A3, PYHIN1, OR4F29, KRTAP10-10, HPCAL1, LY75-CD302, RAET1E, MRPL43, LRBA, CT47A2, OR4F21, CAND2, CSHL1, BCL11A, PSG6, XRCC3, IGLL1, SRPK3, FAM107B, SSX9P,
ARF6, CDCP1, LILRA2, ZNF267, GAB2, ERICH5, ZMYND8, CT47C1, LZTFL1, SSX3, NSA2, SOX21, TMEM255A, MAGEE2, KRTAP10-3, HBE1, RSF1, AKAP6, DCP2, FZD6, FOXH1, PPIP5K1, GDAP2, CTAGE4, GPX1,
FZD5, INTS14, FOXN3, KRTAP10-4, SMC5, GPATCH2, STK40, RUFY2, ARHGAP9, UTP14A, ANXA1, RWDD3, CNTRL, TMEM217B, RFX6, TNP1, PURB, CD36, PLAT, ZNG1B, NUP214, KCNK15, TRMT5, IL24, SRSF8,
USP47, MRO, CCDC90B, OR13J1, OMA1, EPM2AIP1, GTF2A1, GYS1, CYP19A1, CD300LG, GPR162, SSPN, MAP7D3, KIAA1217, F3, PALS1, PCDHGA2, HSD17B4, LUC7L, NUDT6, INPP5F, SLC45A4, DDX46, GATA4, MED7,
RGS20, CBX8, PSG1, RBM39, HSPB6, AGGF1, ITGB6, SNX2, ARMCX2, NRXN2, DYNC1I1, ZBTB33, HNRNPDL, PDCL, ATP2B4, NR2F2, IRAG1, STAG2, IWS1, DDX6, SGK1, KRTAP10-2, NFE2, DIP2A, NLGN4Y,
TGDS, KRTAP10-12, CXCR1, FRG2, RIOK2, FPR3, JADE1, FAM8A1, OR1J4, KRTAP5-4, CFAP36, DYSF, DCUN1D1, OPCML, TRIM36, SCLT1, AMPD2, GPBP1, IQCF6, KRTAP10-5, POM121C, OR2AG1, WASHC2C, MPZL2, DBNL,
IL1R1, KIF2A, NOL6, CATSPERD, TSC2, ERP27, CCDC181, SSX5, CCR4, CSH1, C1D, MARK1, PTPN20, PEBP4, CTAGE15, FPR2, DENND5B, RFK, SIRT5, KLF5, ARHGEF26, PSG7, ZNG1E, TENM1, CFAP206,
ZNG1C, NDUFA5, ASCC3, PLEKHG6, OFD1, GAB4, CT47A4, CEBPZ, SSX7, ZNF880, FKTN, ALG8, TBL1XR1, GBP2, ARHGAP42, CEP63, RHOU, NKX2-5, ARL5A, PSIP1, PHF11, PRSS23, UBE2QL1, MSI2, LY75,
FKBP1B, MIDN, ABITRAM, RNF220, LYSMD3, ACTR2, VEPH1, KCTD12, CFAP263, KCNS1, CDCA5, KIAA0319, SDCBP, CTAGE9, TMEM217, LAMA3, KRTAP10-9, GRIA4, CEP170, SSX4, AP4M1, SSB, CRB3, FST, PURG,
TOX3, CEACAM5, MACF1, MME, NLGN4X, PLA2G12A, RAET1G, LILRA4, PSG8, BCAS2, GEN1, ADCY2, GART, RPEL1, RHBDD1, UCHL3, TROAP, GBP3, KATNAL2, KRTAP10-6

Study: PMC5596937
